# LINC02241

Organism: Homo sapiens
Source: Enrichr library lncHUB lncRNA Co-Expression
Set type: genes whose expression correlates most with the named gene across public RNA-seq samples
Resource: https://amp.pharm.mssm.edu/lnchub/

Genes (100):
AFMID, ITIH1, APOC2, UGT1A1, APCS, THPO, HCN3, ABCA6, GALR3, SMLR1, NAGS, PROC, PAQR9, ZNF648, RABEPK, UGT1A3, CA5A, SLC25A13, ANGPTL3, CYP2E1, SLC2A2, C8A, NR1I3, ZNF511-PRAP1, FMO3,
APOA2, NADK2, CPB2, RHBG, GLUL, CYP8B1, TIMM8A, TTPA, ABHD1, ITIH3, PCYT2, SLC16A11, TGIF2LX, OSGIN1, RGSL1, APOC4, SLC30A10, SERPINC1, SLC27A5, MLXIPL, PLG, PPP4R3C, RTP3, FMO5, AADAC,
CYP27A1, APOC4-APOC2, ABCC2, NUGGC, RBP4, HJV, APOC1, UPB1, IGSF23, HSD11B1, AKR1C8, MTTP, AOX1, TECTB, FAM133A, PAGE4, APOH, ANG, AQP9, CFHR2, UGT1A4, UGT2B10, NPB, C4BPB, LECT2,
CCL16, AMBP, UGT1A8, F5, FUOM, PRAP1, SMIM2, ASGR1, AKR1C4, AHSG, SERPIND1, APOM, HLF, COX7B2, CYP3A4, MAT1A, GLYCTK, ADH6, ALDH1L1, DCAF8L2, DCXR, MASP2, AGMO, EPHX1, UGT1A5
